GO term: GTPase binding
Species: Saccharomyces cerevisiae S288C
Database: Gene Ontology annotations
Description: Binding to a GTPase, any enzyme that catalyzes the hydrolysis of GTP.
Identifier: GO:0051020
Parent terms: is a enzyme binding
Child terms with annotated genes: small GTPase binding (44)
Aspect: molecular function
Evidence codes: IBA biological aspect of ancestor; IDA direct assay; IPI physical interaction

Genes annotated directly (3):
- RUD3 (Rud3p): enables, IDA (has input ARF1) PMID:15504911; IDA (has input ARF3) PMID:15504911
- VPS8 (CORVET complex membrane-binding subunit VPS8): enables, IDA PMID:19828734; IPI with VPS21 (has input VPS21) PMID:19828734
- YPR089W (uncharacterized protein): enables, IBA

Further genes annotated to more specific terms (43):
- AFI1 (Afi1p)
- AMN1 (Amn1p)
- BCH1 (exomer complex subunit)
- BET2 (Rab geranylgeranyltransferase BET2)
- BET4 (Rab geranylgeranyltransferase BET4)
- BNI1 (formin BNI1)
- BNR1 (formin BNR1)
- BPH1 (Bph1p)
- CHS5 (Chs5p)
- CRM1 (exportin CRM1)
- CSE1 (importin-alpha export receptor)
- DCK1 (guanine nucleotide exchange factor DCK1)
- EXO70 (GTP-Rho binding exocyst subunit EXO70)
- GIC1 (Gic1p)
- GIC2 (Gic2p)
- KAP114 (karyopherin KAP114)
- KAP120 (karyopherin KAP120)
- KAP123 (karyopherin KAP123)
- KAP95 (karyopherin beta)
- LAS17 (actin-binding protein LAS17)
- LOS1 (Ran GTPase-binding protein LOS1)
- MOG1 (Ran GTPase-binding protein MOG1)
- MRS6 (GTPase-activating protein MRS6)
- MTR10 (mRNA transport regulator MTR10)
- MUK1 (guanine nucleotide exchange factor MUK1)
- MYO2 (myosin 2)
- NMD5 (Nmd5p)
- NTF2 (Ran GTPase-binding protein NTF2)
- NUP2 (nucleoporin NUP2)
- RNA1 (GTPase-activating protein RNA1)
- SEC15 (Rab GTPase-binding exocyst subunit SEC15)
- SEC3 (GTP-Rho binding exocyst subunit SEC3)
- SGM1 (Sgm1p)
- SRO7 (Rab GTPase-binding protein SRO7)
- STE4 (G protein subunit beta)
- SXM1 (Sxm1p)
- VAM6 (Vam6p)
- VPS3 (CORVET complex subunit VPS3)
- VPS41 (Vps41p)
- VPS9 (guanine nucleotide exchange factor VPS9)
- YIP4 (Yip4p)
- YIP5 (Yip5p)
- YRB1 (Ran GTPase-binding protein YRB1)
